immunoglobulin mediated immune response
Mus musculus, Gene Ontology annotations

An immune response mediated by immunoglobulins, whether cell-bound or in solution.

Identifier: GO:0016064
Synonyms: antibody-mediated immune response
Parent terms: is a B cell mediated immunity
Child terms with annotated genes: immunoglobulin production involved in immunoglobulin-mediated immune response (30); type II hypersensitivity (7); humoral immune response mediated by circulating immunoglobulin (28); type I hypersensitivity (2); immune complex formation (1)
Aspect: biological process
Evidence codes: IBA biological aspect of ancestor; IDA direct assay; IEA electronic annotation; IGI genetic interaction; IMP mutant phenotype; ISO sequence orthology; ISS sequence or structural similarity

Genes annotated directly (30):
- Bcl10 (B cell leukemia/lymphoma 10): acts upstream of or within, IMP PMID:11163238
- C4b (complement C4B): acts upstream of or within, IMP PMID:12421924
- Card9 (caspase recruitment domain family, member 9): involved in, IMP PMID:33548172; IEA; ISO
- Cd19 (CD19 antigen): involved in, ISS; ISO
- Cd74 (CD74 antigen (invariant polypeptide of major histocompatibility complex, class II antigen-associated)): acts upstream of or within, IMP PMID:7679955
- Cfh (complement component factor h): acts upstream of or within, IGI with Cr2 (has input Cr2) PMID:19828624
- Cr2 (complement receptor 2): acts upstream of or within, IGI with Cfh (has input Cfh) PMID:19828624
- Fcer1g (Fc receptor, IgE, high affinity I, gamma polypeptide): acts upstream of or within, IMP PMID:10395649; IMP PMID:14643301 | involved in, IBA
- Fcgr2b (Fc receptor, IgG, low affinity IIb): acts upstream of or within, IMP PMID:10395649; IMP PMID:14643301
- H2-DMa (histocompatibility 2, class II, locus DMa): acts upstream of or within, IMP PMID:11714799
- Igha (immunoglobulin heavy constant alpha): acts upstream of or within, IDA PMID:8552190
- Ighd (immunoglobulin heavy constant delta): acts upstream of or within, IMP PMID:8418208 | involved in, IBA
- Ighe (Immunoglobulin heavy constant epsilon): acts upstream of or within, IDA PMID:10395649; IDA PMID:8047141
- Ighg1 (immunoglobulin heavy constant gamma 1 (G1m marker)): acts upstream of or within, IDA PMID:10395649; IDA PMID:10704460; IDA PMID:11714799; IDA PMID:11911823; 5 more
- Ighg2a (immunoglobulin heavy constant gamma 2A): acts upstream of or within, IDA PMID:10395649; IDA PMID:11911823; IDA PMID:12882831; IDA PMID:8047141; 1 more
- Ighg2b (immunoglobulin heavy constant gamma 2B): acts upstream of or within, IDA PMID:10395649; IDA PMID:10704460; IDA PMID:11911823; IDA PMID:12882831; 1 more
- Ighg2c (immunoglobulin heavy constant gamma 2C): acts upstream of or within, IDA PMID:12882831
- Ighg3 (Immunoglobulin heavy constant gamma 3): acts upstream of or within, IDA PMID:10704460; IDA PMID:11911823; IDA PMID:8418208
- Ighm (immunoglobulin heavy constant mu): acts upstream of or within, IDA PMID:10704460; IDA PMID:8047141; IDA PMID:8418208; IDA PMID:8552190
- Il13ra2 (interleukin 13 receptor, alpha 2): acts upstream of or within, IMP PMID:15944273
- Il4ra (interleukin 4 receptor, alpha): acts upstream of or within, IMP PMID:15944273
- Il9 (interleukin 9): acts upstream of or within, IGI with Il9r PMID:30082831
- Il9r (interleukin 9 receptor): acts upstream of or within, IGI with Il9 PMID:30082831 | involved in, IBA
- Inpp5d (inositol polyphosphate-5-phosphatase D): acts upstream of or within, IMP PMID:10704460
- Irf7 (interferon regulatory factor 7): acts upstream of or within, IMP PMID:15800576
- Myd88 (myeloid differentiation primary response gene 88): acts upstream of or within, IMP PMID:15800576
- Nfkbiz (nuclear factor of kappa light polypeptide gene enhancer in B cells inhibitor, zeta): involved in, IMP PMID:25124037
- Prkcd (protein kinase C, delta): acts upstream of or within, IMP PMID:11976687
- Tcirg1 (T cell, immune regulator 1, ATPase, H+ transporting, lysosomal V0 protein A3): acts upstream of or within, IMP PMID:16542376
- Tnfsf13 (tumor necrosis factor (ligand) superfamily, member 13): acts upstream of or within, IMP PMID:14988498

Genes annotated directly: involved in, IBA (103):
Csf2rb Csf2rb2 Fcer1a Fcrlb Igh-J Igh-VJ558 Igh-VX24 Ighv1-11 Ighv1-12 Ighv1-15 Ighv1-16 Ighv1-22 Ighv1-23 Ighv1-24 Ighv1-26 Ighv1-31 Ighv1-34 Ighv1-39 Ighv1-4 Ighv1-42 Ighv1-43 Ighv1-47 Ighv1-5 Ighv1-50 Ighv1-53
Ighv1-54 Ighv1-55 Ighv1-56 Ighv1-58 Ighv1-61 Ighv1-62-3 Ighv1-63 Ighv1-64 Ighv1-66 Ighv1-67 Ighv1-7 Ighv1-72 Ighv1-75 Ighv1-76 Ighv1-77 Ighv1-78 Ighv1-80 Ighv1-81 Ighv1-82 Ighv1-84 Ighv1-85 Ighv10-1 Ighv10-3 Ighv11-1 Ighv11-2
Ighv12-3 Ighv13-2 Ighv14-1 Ighv14-2 Ighv14-3 Ighv14-4 Ighv16-1 Ighv2-2 Ighv2-3 Ighv2-4 Ighv2-5 Ighv2-6 Ighv2-6-8 Ighv2-7 Ighv2-9 Ighv2-9-1 Ighv3-1 Ighv3-3 Ighv3-4 Ighv3-5 Ighv3-6 Ighv3-8 Ighv4-1 Ighv5-12 Ighv5-12-4
Ighv5-16 Ighv5-17 Ighv5-4 Ighv5-6 Ighv5-9 Ighv6-3 Ighv6-4 Ighv6-5 Ighv6-6 Ighv6-7 Ighv8-11 Ighv8-12 Ighv8-13 Ighv8-2 Ighv8-4 Ighv8-5 Ighv8-6 Ighv8-8 Ighv8-9 Ighv9-1 Ighv9-2 Ighv9-3 Ighv9-4 Iglc1 Iglc2
Iglc3 Igll1 Il2rb

Further genes annotated to more specific terms (50):
AI182371 Aicda Batf Bcl3 Btk C1qa C1qb C1qc C1ra C1rb C1s1 C1s2 C2 C3 C4a Ccr6 Cd40lg Cd81 Crp Ercc1 Exo1 Exosc3 Exosc6 Fcgr1 Fcgr3
Fcgr4 Fcmr Hc Hspd1 Icosl Ighg Lig4 Mad2l2 Mlh1 Msh2 Msh6 Nbn Pcyt1a Rnf168 Rnf8 Sanbr Shld1 Shld2 Shld3 Swap70 Traf3ip2 Trex1 Ung Xrcc4 Zp3
